# icosatetraenoic acid binding (GO:0050543)

Organism: Rattus norvegicus
Source: miEAA, GO Annotations indirect mature

microRNAs (1):
- rno-miR-192-5p
